# Autosomal recessive limb-girdle muscular dystrophy type 2a

Organism: Homo sapiens
Source: miEAA, MNDR precursor

microRNAs (73):
- hsa-mir-501
- hsa-mir-18a
- hsa-mir-34a
- hsa-mir-485
- hsa-mir-106b
- hsa-mir-143
- hsa-mir-224
- hsa-mir-518c
- hsa-mir-199b
- hsa-mir-155
- hsa-mir-376a-1
- hsa-mir-186
- hsa-mir-491
- hsa-let-7i
- hsa-mir-99b
- hsa-mir-125a
- hsa-mir-432
- hsa-mir-195
- hsa-let-7e
- hsa-mir-376c
- hsa-mir-362
- hsa-mir-126
- hsa-mir-223
- hsa-mir-497
- hsa-mir-214
- hsa-mir-151a
- hsa-mir-107
- hsa-mir-20b
- hsa-mir-28
- hsa-mir-18b
- hsa-mir-221
- hsa-mir-20a
- hsa-mir-181b-1
- hsa-mir-222
- hsa-mir-17
- hsa-mir-210
- hsa-mir-502
- hsa-mir-542
- hsa-mir-19a
- hsa-mir-130a
- hsa-mir-382
- hsa-mir-152
- hsa-mir-379
- hsa-mir-299
- hsa-mir-154
- hsa-mir-324
- hsa-mir-19b-1
- hsa-mir-106a
- hsa-mir-181a-1
- hsa-mir-148a
- hsa-mir-192
- hsa-mir-99a
- hsa-mir-335
- hsa-mir-132
- hsa-mir-487b
- hsa-mir-452
- hsa-mir-30a
- hsa-mir-103a-1
- hsa-mir-100
- hsa-mir-381
- hsa-mir-140
- hsa-mir-27a
- hsa-mir-16-1
- hsa-mir-146a
- hsa-mir-145
- hsa-mir-15a
- hsa-mir-197
- hsa-mir-142
- hsa-mir-455
- hsa-let-7b
- hsa-mir-21
- hsa-mir-134
- hsa-mir-10b
